Organism: Mus musculus
Source: Enrichr library MGI Mammalian Phenotype 2017
Set type: genes associated with a phenotype

Genes (10):
Pcna, Phf2, Retsat, Cspg4, Prkg1, Rapgef3, Sh3pxd2b, Bscl2, Tle3, Ap1s2

Gene set: MP:0011167 abnormal adipose tissue development
